GO term: serine racemase activity
Species: Rattus norvegicus
Database: Gene Ontology annotations
Description: Catalysis of the reaction: L-serine = D-serine.
Identifier: GO:0030378
Parent terms: is a amino-acid racemase activity
Aspect: molecular function
Evidence codes: IBA biological aspect of ancestor; IDA direct assay; IEA electronic annotation; ISO sequence orthology

Genes annotated directly (1):
- Srr (serine racemase): enables, IDA PMID:20106978; IDA PMID:9892700; IEA; IBA; 1 more
